adult walking behavior
Homo sapiens, Gene Ontology annotations

The behavior of an adult relating to the progression of that organism along the ground by the process of lifting and setting down each leg.

Identifier: GO:0007628
Synonyms: adult walking behaviour
Parent terms: is a adult locomotory behavior; is a walking behavior
Aspect: biological process
Evidence codes: IEA electronic annotation; ISS sequence or structural similarity

Genes annotated directly (3):
- ARRB2 (arrestin beta 2): involved in, IEA
- DRD1 (dopamine receptor D1): involved in, ISS
- DRD2 (dopamine receptor D2): involved in, ISS
